Gene list: MP_THICK_EPIDERMIS_STRATUM_GRANULOSUM
Species: Mus musculus
Database: MSigDB 2026.2.Mm, Mammalian Phenotype Ontology
Description: increased thickness of the layer of flattened cells containing basophilic granules of keratohyalin and lying just above the stratum spinosum (spiny layer) of the epidermis
Exact source: MP:0009599

Members (11):
Krt10, Abca12, Gsdma3, Ctsl, Krt2, Mpzl3, Sgpp1, Ahr, Ttc7, Slc30a4, Hr
